Organism: Homo sapiens
Source: Gene Ontology annotations
Aspect: biological process
Evidence codes: IDA direct assay; IEA electronic annotation

Genes annotated directly (7):
- MME (membrane metalloendopeptidase): involved in, IDA PMID:6349683
- IDE (insulin degrading enzyme): involved in, IDA PMID:17613531; IDA PMID:21185309
- CPN1 (carboxypeptidase N subunit 1): involved in, IEA
- CTSH (cathepsin H): involved in, IDA PMID:15127951
- XPNPEP1 (X-prolyl aminopeptidase 1): involved in, IDA PMID:18515364
- ACE (angiotensin I converting enzyme): involved in, IDA PMID:4322742; IDA PMID:6055465; IDA PMID:7683654
- ECE1 (endothelin converting enzyme 1): involved in, IDA PMID:18039931

GO term: bradykinin catabolic process
The chemical reactions and pathways resulting in the breakdown of the peptide bradykinin.
Identifier: GO:0010815
Parent terms: is a catabolic process
